hsa-miR-887-3p
Homo sapiens, ENCORI (starBase), predicted sites supported by Argonaute CLIP-seq

Targets (227):
ABCA1, AC087721.2, AC105052.3, ACBD3, ADGRG1, ADH5, AFF1, AL121758.1, ALDH1A3, ANKH, ANKRD13C, AP1S2, APLP2, APOLD1, ARL8B, ATP11B, ATP2A2, ATP2A3, ATP2B2, ATP6V0E1, ATP8A1, ATP8B1, BAG2, BASP1, BCAP31,
BEND3, BLTP3A, BNIP3L, BTBD3, BTBD7, BTF3L4, C1GALT1, CANX, CAPN1, CAPN7, CAPRIN1, CAPRIN2, CASD1, CBX6, CCN2, CCND2, CD46, CDS2, CDYL, CHN1, CHST3, CNN2, CNNM3, COL5A1, CPPED1,
CPSF6, CREB3L2, CRKL, CRLF3, CRTAP, CTBP2, DCTN1, DENR, DESI2, DNAJC9, DPM1, DPP6, E2F5, EIF2S2, ELF3, ENAH, EPB41L3, EXOC7, FADS2, FAM171A1, FBXW11, FLNA, FNBP1, FPGS, FRS2,
GAP43, GATA3, GATAD2B, GLI3, GNPNAT1, GOLPH3L, GPM6B, GRB10, GSK3A, HCFC1, HIC2, HMGN2, HPCAL1, HSP90AA1, HTD2, ID4, IGF1R, IRF2BP2, ITPRIP, ITSN1, KDELR2, KDR, KLHL17, LARP1, LMNB2,
LUC7L, MED13, MEGF9, MESD, MFHAS1, MGAT4A, MIEF1, MKI67, MNT, MOB1B, MOB2, MORC3, MTFR1, MTPN, MVB12B, NBPF15, NCOR2, NFIX, NFKBIA, NR2C2, NUFIP2, NUMBL, NUP153, NUSAP1, OPA1,
OSBPL10, P2RX5-TAX1BP3, PAK2, PDE4A, PDE4B, PER3, PHF19, PHF20, PIK3R1, PLAG1, PLCL1, PLRG1, POLR2J3, PPTC7, PRPF19, PSME3IP1, PURA, PURB, RAB11FIP4, RAC2, RBM14-RBM4, RBM4, RER1, RGS3, RNF126,
RNPS1, RPP14, RPS6KA3, RRP36, RXRA, SAR1B, SARAF, SASH1, SCAMP1, SCAMP4, SCARB1, SELENOW, SETD3, SGTA, SIAE, SIN3A, SKI, SLC22A23, SLC26A1, SLC30A7, SLC49A4, SMAD3, SMG7, SNX1, SOS2,
SPARC, SPATA2, SPOPL, SPTBN2, SRPRA, SRXN1, SSH2, STAG1, STARD13, STEAP2, STRAP, STXBP1, SUN2, SYN1, SYNJ1, TAGLN2, TAX1BP3, TDRKH, TGFBR2, TIMP3, TMEM123, TMEM248, TMEM38B, TMPO, TNRC6A,
TNRC6B, TOR1A, TSPAN14, UBE2R2, UBE2W, UBE4B, UBTF, UPK3BL1, UPK3BL2, USP31, VAMP1, VMA21, VPS26A, WASHC2A, WIPI1, ZBED4, ZBTB7A, ZCCHC14, ZCCHC24, ZKSCAN1, ZNF253, ZNF260, ZNF343, ZNF516, ZNF618,
ZNF91, ZRANB2
